Organism: Homo sapiens
Source: Gene Ontology annotations
Aspect: molecular function
Evidence codes: IBA biological aspect of ancestor; IEA electronic annotation; IMP mutant phenotype; IPI physical interaction

Genes annotated directly (5):
- ITGA1 (integrin subunit alpha 1): enables, IMP (has input collagen type II trimer; has input ITGB1) PMID:24823363; IEA
- ITGA10 (integrin subunit alpha 10): enables, IMP (has input collagen type II trimer; has input ITGB1) PMID:24823363; IEA
- ITGA11 (integrin subunit alpha 11): enables, IMP (has input collagen type II trimer; has input ITGB1) PMID:24823363; IEA
- ITGA2 (integrin subunit alpha 2): enables, IMP (has input collagen type II trimer; has input ITGB1; has input collagen type IX trimer; has input ITGB1) PMID:24823363; IEA
- ITGB1 (integrin subunit beta 1): enables, IMP (has input collagen type II trimer; has input ITGA1; has input collagen type II trimer; has input ITGA2; has input collagen type II trimer) PMID:24823363; IBA

Complexes and other annotated entities (1):
- Tenascin-X complex: enables, IPI PMID:17033827

GO term: collagen binding involved in cell-matrix adhesion
Any collagen binding that occurs as part of cell-matrix adhesion.
Identifier: GO:0098639
Parent terms: is a collagen binding; is a cell-matrix adhesion mediator activity
